Disease: epidermolytic palmoplantar keratoderma 2
Species: Xenopus tropicalis
Database: Alliance of Genome Resources disease annotations
Description: An epidermolytic palmoplantar keratoderma that has material basis in heterozygous mutation in the KRT1 gene on chromosome 12q13.13.
Identifier: DOID:0070551
Synonyms: EPPK2
Parent terms: is a autosomal dominant disease; is a epidermolytic palmoplantar keratoderma
Evidence codes: IEA electronic annotation

Associated genes (3):
- krt78 (keratin 78, gene 1): implicated via orthology, IEA based on KRT1 (Hsa)
- krt78.2 (keratin 78, gene 2): implicated via orthology, IEA based on KRT1 (Hsa)
- krt78.4 (keratin 78, gene 4): implicated via orthology, IEA based on KRT1 (Hsa)
